deoxyribose-phosphate aldolase activity
Caenorhabditis elegans, Gene Ontology annotations

Catalysis of the reaction: 2-deoxy-D-ribose 5-phosphate = D-glyceraldehyde 3-phosphate + acetaldehyde.

Identifier: GO:0004139
Parent terms: is a aldehyde-lyase activity
Aspect: molecular function
Evidence codes: IBA biological aspect of ancestor; IEA electronic annotation

Genes annotated directly (1):
- F09E5.3 (Putative deoxyribose-phosphate aldolase): enables, IEA; IBA
